Organism: Homo sapiens
Source: Enrichr library TargetScan microRNA 2017
Set type: predicted targets of a microRNA
Resource: http://www.targetscan.org/

Genes (1176):
PRKAA2, CBX7, RBM20, SPCS3, ISY1-RAB43, FXN, ADAMTS15, KDM2B, RRH, PEX19, MCC, DPY19L2, TDG, IL17RD, CELF1, ENTPD1, ATG4B, ZKSCAN2, INO80D, UBE2D4, ERRFI1, IRS2, TIPRL, SLC25A17, SH2D1A,
GDAP1, PLAC4, LIFR, DYNC1I1, SSR3, CETN1, LACC1, CDH6, SLFN5, GMDS, PPP1R12B, ME1, ERLIN2, PSMC2, ABCC4, SLC36A1, ARRDC3, GABBR2, ZNF609, CLTC, CD93, FRMD4A, NLK, DTWD1, ZNF658,
EMP1, WDHD1, CNDP2, WIPI2, NIPA2, TMBIM1, CRISPLD2, QKI, ICAM4, TECPR2, CS, OSBPL11, FBXW8, ZNF716, ZDHHC15, CALCOCO2, BACE2, ALDH1A3, ZSCAN30, STRA6, DCC, IKZF4, TMEM236, NIPA1, PDE4C,
SYP, PTPA, SLCO1A2, SPR, WNT6, FKBP5, PCSK5, ZNF24, CDHR3, DCP2, PRKD3, GALR1, STK25, ABHD2, NUAK1, DENND11, RET, N4BP2, INHBE, PDGFRA, APCDD1L, VDAC2, VIPR2, NAA25, SLC39A8,
DNAJC18, MALT1, GFPT1, COG5, SEC24C, RPS6KA5, CLN5, CNGB3, ATG13, HIGD1A, VSTM4, TMEM181, FLCN, SKIL, PEX13, METTL21A, BICD2, DEF8, RNF11, UPRT, LINC02693, TMF1, PKNOX2, SLC39A9, PTPRZ1,
GPATCH8, UBE2D3, ALG10B, PURA, MEGF10, ST8SIA3, PMEPA1, CMKLR1, HSPB7, GRIPAP1, LSAMP, APOL6, MCM8, GGCX, KPNA4, ZNF662, KLB, ELAPOR2, TMEM201, SLC11A1, PTPN3, ZFHX4, TP53INP1, RIMBP3B, CA12,
ZNF664, ETNK1, SLC22A3, BTC, ARMH3, HNRNPA3, ZNF146, SLC16A5, RAB8B, CEACAM1, PDE10A, RALGAPB, NETO1, MAP3K4, ZXDC, TIAL1, IAPP, DCAF4L1, PRRC2B, GTF3C3, ERLEC1, HAPLN1, FBXL7, RPP14, KCNQ2,
TLCD5, STC1, RFFL, ZNF260, ZEB1, GRK5, UBXN7, DCAF10, FKBP9, MYLK4, SMCR8, LZTS1, GPHRB, ST3GAL4, DAPK2, LMLN, LINC01565, KCNA1, RIMBP3C, SRL, RRP7A, KIAA1586, ELMOD1, DSTYK, RBFOX3,
DPYD, GNA13, EFNB3, MBD1, MECP2, GPR173, HS6ST3, ACTR6, GCLM, CBL, ARID5B, HOOK3, TENM1, GIMAP8, RAB11A, METTL2A, KIF1B, C2orf72, OR51E2, HS6ST2, MGAM, ZNF714, PRKCA, MBP, HHAT,
CUL4A, PDE11A, CPED1, MAP3K12, SLC17A6, DUSP19, PPP1R12A, OBI1, ZNF28, TENT4B, PRSS12, TMEM230, SNX30, ZNF37A, ATG5, UBE2G1, PTPN11, FGF19, RPL13, MATCAP2, ACACB, IDS, KDM4D, FLNB, KMT2C,
SENP1, TNFSF15, MXRA7, ATP8B1, GSTCD, ZBTB4, GPSM3, KRCC1, PARD3B, TSPYL4, KCTD7, SLC4A4, DDX17, PNPT1, WNT10A, PPP3CB, HARS1, PFKFB2, FUT9, PARP14, MEGF9, KALRN, CD59, TMEM127, SOX11,
SHC3, ZNF737, ACER3, DIP2A, KDM7A, CD300LF, RFX3, FAM199X, ABCC9, SAMD8, HPSE, DSG2, SLC2A12, PCMTD1, ARHGAP26, GFRA1, NKD1, ZEB2, PLEKHH2, THUMPD1, RIMBP3, ACAP2, SEPTIN8, KCNN3, ABHD11,
LARS1, SMAD3, LAMC2, CELF2, LRRC55, JMY, TLK2, TIMM10B, STMP1, DCX, COG2, COX19, XYLB, MAP9, APPL1, NFYB, RASSF8, MAP4, ZNF10, AP1M1, RAD18, RAPGEF5, ADCY9, PDK1, ADAM9,
PPP1R9A, PTPN2, BCAT1, PCDHB7, PPP2R2C, STAMBPL1, TIMM8A, ARNT, LRRC70, ZNF578, FLT4, SPATS2L, ARHGEF37, PRPS2, DCLK1, INSM2, CCN4, PTGDR2, IGFN1, C11orf52, SMG1, NPM3, USB1, HELZ, IL16,
PDSS2, ZNF672, INKA2, MYO5B, ZNF440, PDGFD, ZNF250, ARHGEF17, CHRNA5, TMEM94, C3orf62, HIF1AN, RABGAP1, LRRC57, RHOBTB2, ZNF292, ZBTB34, ZHX3, RASSF6, SH3TC2, CDK19, USP7, ZNF648, SNTB2, RAB3D,
CASP14, SYNGAP1, SFTPA1, LGALS3BP, PRRC1, SCAI, ST8SIA1, MMS22L, ZNF580, CHURC1, TPCN1, ZNF585B, ZMAT3, HAUS2, SHE, TAPBP, UGT2B4, RNF111, PNMA8A, OPN5, MINAR1, MAP7D3, MOBP, SLC10A7, TMPRSS3,
PARVA, NAA38, TMEM200B, ESYT3, TMC4, HYCC2, SLC19A3, SDAD1, CDC42BPB, PCDH15, UNKL, WIPF3, GCNT2, DCUN1D2, PCDH20, RYBP, ZNF540, TNFRSF1B, VXN, ITPK1, DNAJC24, SORD, ALS2CL, ZNF436, ATG14,
SCARB2, NTM, NSUN4, PTCH2, RIMS3, CNTN2, TNFRSF8, GDF11, BNIP3L, CMPK1, RERE, ARHGAP29, BBIP1, RAB43, FEM1A, DNAL1, KCNQ5, CEP170, FOXI1, TRMT2B, GORASP1, TET2, PTAFR, SLC6A4, HNRNPLL,
MTHFR, ARHGAP35, RICTOR, CLYBL, SLA, PATE4, TAX1BP3, UBE2H, DISC1, SEC23IP, ZDHHC20, PGAP1, AHI1, ZNF226, NIBAN1, SYNPO2, TDRD6, ZNF772, SDHC, SCN3B, NIPAL1, PLAU, FNBP1L, PVR, SESTD1,
VAPB, GPR148, C14orf180, PPM1A, STX3, NEFL, MIB1, PDHA1, PSME3, CD177, QNG1, ATF5, HHLA2, LRRTM4, NEO1, CHRNA1, ZBED8, ST6GAL2, BEND3, SPTB, RREB1, SRSF2, FAM216B, SHROOM3, CTSS,
PPTC7, NEMF, ZNF268, GPCPD1, USP37, CMC4, ST6GAL1, FAM217B, HPCAL4, FZD1, ERCC8, HINT3, MICAL3, OR51E1, EN2, HLF, UPB1, RRAGD, SLC25A15, TMEM47, CFAP97, MRS2, GGA1, RFX2, RAX2,
MED31, FZD4, RAB11FIP1, EDEM1, ALDH1L2, MFSD6, CAPN7, UNG, F2R, FNBP1, MLLT11, LDLRAD2, TMEM132E-DT, PBOV1, DSCC1, ZBTB24, EXPH5, CAMKK2, RASAL2, SLC2A1, AIF1L, TMEM192, PRDM15, ZBTB44, ACOT13,
BTG2, SACK1A, EXO5, H1-0, SS18, SELENOF, MKRN1, PPM1E, KLHL8, TIA1, ACACA, SLC38A1, SHLD1, CDH5, ADPRH, MAT1A, EPHA4, TOR1AIP2, CCDC6, ZBED2, EDAR, FAM111B, GNG3, SCN9A, TMEM64,
YWHAE, BNC2, ZCCHC14, LMO3, ZMIZ1, PCDH19, GALNT13, SEC61A1, PRP4K, CLMN, ZKSCAN3, ATAD2B, DAZL, ASB4, PTGS2, RNF14, ASCC3, DDX54, EVI5, SLC6A14, CREBL2, BTBD7, HS3ST3A1, GHSR, TRAF6,
ZKSCAN1, ZC3H12C, TXNDC5, ARHGEF12, ADAMTS5, GRIN2A, LRPAP1, DRC4, DNAJC27, LMOD1, MLLT3, HSPA2, DERL3, NPLOC4, BEX4, WWC2, SKA1, FOXN2, CGGBP1, ZDHHC19, DCTN5, EEF2K, PRDM12, AHCY, CFLAR,
PAFAH1B1, MARVELD2, ANKS6, NPAS2, DDX42, SZT2, PSEN1, PALM2AKAP2, AGFG2, LPCAT1, PADI1, ZFP91, PRDM2, ZNF561, PRMT2, PTAR1, KCMF1, RRP1B, DCAF7, GP5, RPL27A, DPH6, MAPK1IP1L, PNPLA5, PPP2R1B,
PKN2, KRABD5, THAP5, ZBED1, ARFGEF1, FAM20B, DYNC1LI1, FAM221A, NR2F2, CYTH2, UST, ZFP28, MIEF1, SYNDIG1L, SLC35C1, NSL1, SPA17, TMEM26, ZNF8, MYNN, DTL, THRA, ZNF285, GABRG1, RAD50,
BLOC1S6, C1orf210, SCN1A, KDM2A, PPP1R8, ADAMTSL3, TET3, PNP, LORICRIN, VGLL3, LGALS8, CSNK1G1, KDM6B, TICRR, LMNTD1, KCTD20, TLCD2, ZNF786, HIF3A, BUB3, TRIM36, METTL6, SRD5A2, ATP8A2, RAB11FIP4,
ZSWIM6, ELF2, POLI, STPG1, YAF2, RAB39B, MAP3K13, ZNF418, GSPT1, PLEKHA2, MEGF8, ZDHHC3, AFF2, GRIN3A, KIF3B, RIC3, LYRM2, NSD1, PKNOX1, GALNT17, SYT11, SMOC1, GALNT10, PDCD2, MTF1,
CYP1A2, NCAM1, DCAF4L2, MUC21, PTCHD4, GLTP, TRAM2, PEAK1, PLA2G4E, VSIG10, CD44, ZNF25, ATP8A1, RCOR1, LRRC8B, LARP1B, ARF6, KIAA0319, SELENOS, ACKR2, ARRB1, DHDDS, RNF141, TMCO1, GPR158,
CCDC144NL, CRX, RAB40B, RCHY1, APOBEC2, CNTNAP2, HMBOX1, SLC39A14, SPATA13, IFT46, ZNF507, CEP44, XPR1, NDUFC2, COA3, AKAP11, GPD1, SV2B, ZNF445, TUT7, HECTD3, PRKX, SARM1, MAPK10, NUCKS1,
MAFG, NAP1L2, MPZL1, AWAT1, NPAT, MYLK3, CARINH, ZNF518A, ZNF701, ZCCHC2, PRICKLE1, LAMP2, TRMT5, RPP38-DT, SSPN, TNS1, CYP24A1, IKZF1, ZNRF2, INSYN2B, SEMA4F, FRZB, IGF2BP1, SEMA3E, ITCH,
EGR2, DTNA, RRM2B, BMP7, GCM2, ZNF562, GPC4, YIPF6, MKLN1, TTC33, DST, ERVV-1, FCGR3B, DIO2, TIGD6, MSX1, TMX3, SMYD2, ZNF510, HAL, OSBPL2, OPTN, MOAP1, TREML4, FUBP1,
HEMK2, AMER1, SKI, CHRNA3, MGAT4A, COX20, ENTREP1, TAF4, TXLNA, METTL8, CAPN11, CBLN1, PDE6B, GPR12, NUDT4, HTT, NHLRC3, LRRC58, GRIN2B, ITGAV, ERI1, EIF1AD, EOLA1, UBE2J1, WHAMM,
ITPRID2, DCAF4, ERAP1, TNNI1, GPT2, MLLT6, TMEM237, SVIL, PPM1L, DNAJC3, USP15, MOB1B, PKLR, RPL34, NUDT16, SPRYD7, FLRT2, FAM76A, C15orf32, TWSG1, FAM120C, STX17, NOM1, CD8A, GNL1,
XPO5, VTI1A, RNF32, PBX1, ASTN1, DENND3, TXNDC15, MRPS25, FGF12, UHMK1, RPP30, ZNF793, DNAH11, PTCD1, UBR5, TFCP2L1, WEE2, RAB5B, TNRC6B, RAE1, KLHL15, ZNF592, SRRM3, PDE4D, KLHL3,
REEP3, NIPAL4, TRIM66, PRDM16, RBM4, POFUT1, PRKACB, INPP4A, SHARPIN, FDX1, CYRIA, LARGE1, RASA3, PML, ZNF280B, DBT, ZNF625, SUPT7L, PHTF2, SMAD4, PRUNE2, BCL2L15, KSR2, LRRC41, RILPL2,
NKX3-2, CXCR5, ADGRG6, MAP2, PPP1R3F, SEPTIN3, AFG2A, ALG9, SERBP1, SUSD6, ARHGAP11A, RHBDL3, UVRAG, SLC16A7, CRIM1, FCGR3A, FBXW2, EFNA5, NRAS, RGS5, MMP2, PATJ, CTF1, CSRNP3, CPM,
SPOPL, RBM43, CCNYL1, AVPR1A, SLC31A1, PPM1H, SLC2A3, SPIN3, DCUN1D5, JHY, XRCC3, RNF125, NANOS1, ARHGAP44, SETX, DESI1, STUM, TEFM, DUSP10, SLCO1B1, CAPRIN1, SLC12A2, GFOD1, NLN, NIP7,
PDS5B, DDX21, STX16, CASKIN1, ZNF527, CCT5, DHRS12, FDXACB1, NSD2, TKFC, CBX5, HOXB3, RMP64, SEPTIN6, SLC35A3, NANOG, AHDC1, ANKRD34C, MECOM, PSMC3IP, SMARCA2, RUNDC3B, SREK1, JAK3, DENND1B,
NXT1, TLR4, GTF2H5, PTGER3, LONRF2, H2AC12, PTPN14, KLHL6, NFATC3, THSD4, KBTBD2, ADAM12, AAGAB, ATCAY, CISD3, ZFX, ARIH1, RAB31, CNTN5, CHL1, TSPAN5, ATPAF1, SLC1A3, UBXN4, ARFGEF2,
SFTPB, POU3F2, RBM12B, PARP9, MTMR3, HOXC4, OSBPL1A, ZNF780A, BEX5, TLR6, LDLRAD3, CNTLN, NEU3, TECRL, C16orf46, NSD3, XYLT1, DGAT1, POLR1D, TNPO1, ZNF584, TPRG1, DNAJC5, ZCCHC3, PODXL,
IL6ST, GCC1, TSTD2, AKAP5, C1orf115, PLEKHA1, KCNQ4, EVC, RSAD2, DCANP1, PLAC8, AGFG1, PIM3, ZMYM2, ITGB2, KIF1C, AKAP12, SURF6, ZNF850, ATP5MF-PTCD1, ZMYND11, MTCH2, PIK3AP1, ADAMTSL4, H6PD,
PHKB, LGALSL, NPTXR, CHRNA4, GDNF, LRRC14, ZBTB41, DIO3, AKAP13, LRRFIP1, FAM81A, ZNF697, MAPKBP1, MREG, BBS5, ACAD11, BRCC3, KLF17, CYB5R5, UACA, IFFO2, TRIM59, ZNF559, COQ10B, TYMS,
PTPRT, FREM2, ZNF557, OTUD7A, GXYLT1, XPNPEP3, CCDC148, CLIC6, UNC45B, GARRE1, RNF7, ELK4, WNT1, CDH8, IFIT2, INSIG2, ANKRD13C, JRK, SPTBN1, RBM8A, RNF169, GRIP2, CTNND1, HORMAD2, EXTL3,
GPRASP3, PCYOX1L, PLXNA2, JADE3, KCNMA1, DGKG, GMFB, SEPTIN9, PPP4R1, PAEP, ZFP36, HM13, FLT1, SYT15, MACC1, PRTFDC1, KPNA6, ONECUT2, NUDT19, TSC1, GK5, C22orf46P, CMBL, LRP1, HS3ST4,
CACNA1E, EPB41L5, LRATD1, TGFBR1, AUNIP, PJA1, DMAC2L, CRY2, FAM168B, ARGFX, PHACTR2, C3orf70, XTBD1, PLPP3, RNF144B, MTMR10, CCNG2, PDK3, PROSER2, PIP4P1, ERBB3, AP4E1, FBXO28, NEMP2, ZBTB43,
HOXB8

Gene list: hsa-miR-3150a-5p
